microRNA set: Thermogenesis
Species: Homo sapiens
Database: miEAA, miRPathDB WikiPathways mature

microRNAs (38):
hsa-miR-643, hsa-miR-33b-5p, hsa-miR-206, hsa-miR-520g-5p, hsa-miR-124-3p, hsa-miR-4518, hsa-miR-5089-3p, hsa-miR-433-3p, hsa-miR-218-5p, hsa-miR-4719, hsa-miR-6777-5p, hsa-miR-34a-5p, hsa-miR-4632-3p, hsa-miR-376a-5p, hsa-miR-1298-5p, hsa-miR-19a-3p, hsa-miR-1266-5p, hsa-miR-182-3p, hsa-miR-200b-3p, hsa-miR-432-3p, hsa-miR-6770-3p, hsa-miR-448, hsa-miR-525-3p, hsa-miR-27a-3p, hsa-miR-212-3p,
hsa-miR-4699-5p, hsa-miR-6889-5p, hsa-miR-378a-3p, hsa-miR-524-3p, hsa-miR-597-3p, hsa-miR-663a, hsa-miR-182-5p, hsa-miR-155-5p, hsa-miR-744-5p, hsa-miR-3613-5p, hsa-miR-101-3p, hsa-miR-483-3p, hsa-miR-205-5p
